# trilaciclib

Organism: Homo sapiens
Source: Probes & Drugs

Targets (10):
- CCND1 (cyclin D1): biochemical pActivity 9.04
- CCND3 (cyclin D3): biochemical pActivity 8.4
- CCNE1 (cyclin E1): biochemical pActivity 4.3
- CCNT1 (cyclin T1): biochemical pActivity 7.3
- CDK2 (cyclin dependent kinase 2): inhibitor; biochemical pActivity 5.89
- CDK4 (cyclin dependent kinase 4): inhibitor; biochemical pActivity 9.5; drug target
- CDK5 (cyclin dependent kinase 5): inhibitor
- CDK6 (cyclin dependent kinase 6): biochemical pActivity 8.4
- CDK7 (cyclin dependent kinase 7): inhibitor; biochemical pActivity 5.33
- CDK9 (cyclin dependent kinase 9): biochemical pActivity 7.3
